Set: PMC8602039-41397 2021 245 MOESM1 ESM.docx-6-Table S7 Eight Genes And Their Differently Expression Between MI Groups And Sham Groups Among Four Studies 1 MITF
Species: Homo sapiens
Database: Enrichr library Rummagene transcription factors
Study: PMC8602039
Set type: gene sets mined from supplementary tables of open-access papers
Resource: https://rummagene.com/

Genes (20):
- ZDHHC3 (zDHHC palmitoyltransferase 3)
- KRTAP10-11 (keratin associated protein 10-11)
- WFIKKN1 (WAP, follistatin/kazal, immunoglobulin, kunitz and netrin domain containing 1)
- AGAP3 (ArfGAP with GTPase domain, ankyrin repeat and PH domain 3)
- ECHS1 (enoyl-CoA hydratase, short chain 1)
- KRTAP10-6 (keratin associated protein 10-6)
- WDR24 (WD repeat domain 24)
- NECAB1 (N-terminal EF-hand calcium binding protein 1)
- KRTAP10-1 (keratin associated protein 10-1)
- KRTAP10-2 (keratin associated protein 10-2)
- WDR90 (WD repeat domain 90)
- KRTAP10-3 (keratin associated protein 10-3)
- MYOM2 (myomesin 2)
- KRTAP10-4 (keratin associated protein 10-4)
- KRTAP10-10 (keratin associated protein 10-10)
- KRTAP10-12 (keratin associated protein 10-12)
- KRTAP10-5 (keratin associated protein 10-5)
- KRTAP10-9 (keratin associated protein 10-9)
- EFR3A (EFR3 homolog A)
- KRTAP10-8 (keratin associated protein 10-8)
